decreased cellular pyridoxamine 5'-phosphate level
Schizosaccharomyces pombe, PomBase single-locus phenotype annotations

A cell phenotype observed in the vegetative growth phase of the life cycle in which the amount of pyridoxamine 5'-phosphate measured in a cell is lower than normal.

Identifier: FYPO:0004150
Synonyms: decreased cellular pyridoxamine 5'-phosphate level during vegetative growth; reduced cellular pyridoxamine 5'-phosphate level
Parent terms: is a decreased level of substance in cell during vegetative growth

Genes whose perturbation gives this phenotype (1):
- plr1 (pyridoxal reductase Plr1): plr1delta (deletion, Chromatography) PMID:15047724
